GO term: cellular response to steroid hormone stimulus
Species: Gallus gallus
Database: Gene Ontology annotations
Description: Any process that results in a change in state or activity of a cell (in terms of movement, secretion, enzyme production, gene expression, etc.) as a result of a steroid hormone stimulus.
Identifier: GO:0071383
Parent terms: is a cellular response to hormone stimulus; is a response to steroid hormone; is a cellular response to lipid
Child terms with annotated genes: steroid hormone receptor signaling pathway (39); cellular response to corticosteroid stimulus (14); cellular response to progesterone stimulus (1)
Aspect: biological process
Evidence codes: IEA electronic annotation

Genes annotated directly: involved in, IEA (7):
AR, NR3C1, ATP1A1, URI1, TFPI, NKX3-1, MED1

Further genes annotated to more specific terms (49):
PARK7, SSTR5, HNF4beta, WBP2, ESR1, A0A8V0ZGA5, AQP1, FAM107A, NEDD4, HNRNPU, ZDHHC7, TFAP4, RXRG, PCK1, ESR2, ESRRG, C1orf116, YWHAH, KDM3A, LOC419080, TRIP4, PGR, PCK2, PAQR7, DDX17,
POU4F2, PDE3A, RXRA, REST, ESRRB, KLF9, TMF1, GPER1, VPS54, PPARA, PAQR8, KDM4C, ABHD2, UBR5, ZMIZ1, PPARGC1B, ANXA1, ZFP36L2, UBE3A, NEUROD1, DDX5, RWDD1, A0A8V0XAB0, SRC
